# mRNA stabilization

Organism: Escherichia coli K-12
Source: Gene Ontology annotations
Aspect: biological process
Evidence codes: IDA direct assay; IMP mutant phenotype

Prevention of degradation of mRNA molecules. In the absence of compensating changes in other processes, the slowing of mRNA degradation can result in an overall increase in the population of active mRNA molecules.

Genes annotated directly (3):
- csrA (carbon storage regulator): involved in, IMP PMID:23305111
- deaD (ATP-dependent RNA helicase DeaD): involved in, IMP PMID:7526223
- nudC (RNA decapping hydrolase): involved in, IDA PMID:25533955

Identifier: GO:0048255
Parent terms: is a regulation of mRNA stability; is a RNA stabilization; is a negative regulation of mRNA catabolic process
